BAG1 (Homo sapiens): relations recorded in MSigDB transcription factor motif sets

BAG1 has its expression controlled by NRF1; PAX4; SP1; SPI1.